Gene list: Thoracic thymus_CT1_naive B cell
Species: Homo sapiens
Database: Harmonizome dataset HuBMAP ASCT+B Annotations
Link: http://purl.obolibrary.org/obo/CL_0000788
Set type: cell type
Association: gene-cell type associations from curated genetic association studies
Measurement: association by various assays and literature curation

Genes (11):
BIRC3, CD19, CD22, CD27, CD79A, FCER2, HLA-DQB1, HLA-DRA, KRT20, MS4A1, TCL1A
